GO term: nervous system development
Species: Gallus gallus
Database: Gene Ontology annotations
Description: The process whose specific outcome is the progression of nervous tissue over time, from its formation to its mature state.
Identifier: GO:0007399
Parent terms: is a system development; is a animal gross anatomical part developmental process
Child terms with annotated genes: ensheathment of neurons (44); synapse assembly (57); central nervous system development (324); peripheral nervous system development (26); notochord formation (3); nerve development (31); neural tube development (37); neurogenesis (634); determination of left/right asymmetry in nervous system (1); autonomic nervous system development (25); synapse maturation (5); ganglion development (15)
Aspect: biological process
Further genes annotated only to more specific terms: 803
Evidence codes: IBA biological aspect of ancestor; IDA direct assay; IEA electronic annotation; ISS sequence or structural similarity; TAS traceable author statement

Genes annotated directly (8):
- AGRN (agrin): involved in, IDA PMID:16364653; IEA; IBA
- TGFB2 (transforming growth factor beta 2): involved in, TAS PMID:12704694
- RBFOX2 (RNA binding fox-1 homolog 2): involved in, IEA; IBA
- RBFOX1 (RNA binding fox-1 homolog 1): involved in, IEA; IBA
- TGFB3 (transforming growth factor beta 3): involved in, TAS PMID:12704694
- DPF1 (D4, zinc and double PHD fingers family 1): involved in, ISS; IBA
- HDAC4 (histone deacetylase 4): involved in, TAS PMID:12711221
- RBFOX3 (RNA binding fox-1 homolog 3): involved in, IEA; IBA

Genes annotated directly: involved in, IBA (62):
A0A8V0XD43, A0A8V0YGL6, A0A8V0ZUE7, ACVR1B, ACVR1C, APC, APC2, AXL, BOC, C3orf70, CABLES1, CNTNAP1, CNTNAP2, CNTNAP4, CNTNAP5, CSPG4B, DLG1, DLG2, DLG3, EGFLAM, FN1, GFRA1, GFRA2, GFRA4, GFRAL,
IGF2BP1, IGF2BP2, IGF2BP3, KCTD12B, KCTD16, KCTD8, LDB1, LDB2, LOC777082, LRP5, LRP6, MDGA2, MERTK, MST1R, NAV1, NAV2, NAV3, NR2F1, NR2F2, NR2F6, NRSN2, NRXN1, NRXN3, PAX2, PAX5,
PAX7, PTPRD, RXRA, RXRG, SRGAP1, SRGAP2, SRGAP3, TGFBR2, TGFBR2L, TNR, USP33, WDPCP

Genes annotated directly: involved in, IEA (62):
- A0A8V0XTP1
- A0A8V0XY91
- ADNP2 (ADNP homeobox 2)
- ANKLE2 (ankyrin repeat and LEM domain containing 2)
- ARTN (artemin)
- ASCL1 (achaete-scute family bHLH transcription factor 1)
- ATXN10 (ataxin 10)
- CD9 (CD9 molecule)
- CER1 (cerberus 1, DAN family BMP antagonist)
- CHRNA3 (cholinergic receptor nicotinic alpha 3 subunit)
- CNTN4 (contactin 4)
- CRB2 (crumbs 2, cell polarity complex component)
- EN2 (engrailed homeobox 2)
- EP400 (E1A binding protein p400)
- GDNF (glial cell derived neurotrophic factor)
- GLRB (glycine receptor beta)
- IFT122 (intraflagellar transport 122)
- IL1RAPL2 (interleukin 1 receptor accessory protein like 2)
- IRF2BPL (interferon regulatory factor 2 binding protein like)
- JAG2 (jagged canonical Notch ligand 2)
- LOC121110182 (protein eyes shut homolog)
- LRP4 (LDL receptor related protein 4)
- MAP1A (microtubule associated protein 1A)
- MAP1B (microtubule associated protein 1B)
- MAP1S (microtubule associated protein 1S)
- MYLIP (myosin regulatory light chain interacting protein)
- NDP (NDP, norrin cystine knot growth factor)
- NDUFV2 (NADH:ubiquinone oxidoreductase core subunit V2)
- NEUROD1 (neuronal differentiation 1)
- NEUROD2 (neuronal differentiation 2)
- NEUROD4 (neuronal differentiation 4)
- NEUROD6 (neuronal differentiation 6)
- NHLH1 (nescient helix-loop-helix 1)
- NHLH2 (nescient helix-loop-helix 2)
- NR2E1 (nuclear receptor subfamily 2 group E member 1)
- NRG1 (neuregulin 1)
- NRG2 (neuregulin 2)
- NRG3 (neuregulin 3)
- NRN1 (neuritin 1)
- NRN1L (neuritin 1 like)
- NRTN (neurturin)
- OTOG (otogelin)
- OTOGL (otogelin-like)
- PAFAH1B1 (platelet activating factor acetylhydrolase 1b regulatory subunit 1)
- PAX6 (paired box 6)
- PLXNA2 (plexin A2)
- PMP22 (peripheral myelin protein 22)
- POU3F2 (POU class 3 homeobox 2)
- PROX2 (prospero homeobox 2)
- SDHA (succinate dehydrogenase complex flavoprotein subunit A)
- SEMA5A (semaphorin 5A)
- SLIT1 (slit guidance ligand 1)
- SOX11 (SRY-box 11)
- SRRM4 (serine/arginine repetitive matrix 4)
- SSPO (SCO-spondin)
- TBC1D23 (TBC1 domain family member 23)
- TP53TG5 (TP53 target 5)
- TPP1 (tripeptidyl peptidase 1)
- UGT8 (UDP glycosyltransferase 8)
- UTP11 (UTP11, small subunit processome component homolog)
- VPS13B (vacuolar protein sorting 13 homolog B)
- ZMYND8 (zinc finger MYND-type containing 8)

Genes annotated directly: involved in, IBA; IEA (5):
- ZC4H2 (zinc finger C4H2-type containing)
- PPT1 (palmitoyl-protein thioesterase 1)
- CLN8 (ceroid-lipofuscinosis, neuronal 8)
- ACTL6A (actin like 6A)
- INTU (inturned planar cell polarity protein)
